# short-rib thoracic dysplasia 14 with polydactyly

Organism: Xenopus tropicalis
Source: Alliance of Genome Resources disease annotations
Evidence codes: IEA electronic annotation

An asphyxiating thoracic dystrophy that has material basis in homozygous mutation in the KIAA0586 gene on chromosome 14q23.

Associated genes (1):
- KIAA0586 (KIAA0586): implicated via orthology, IEA based on KIAA0586 (Hsa)

Identifier: DOID:0110096
Synonyms: SRTD14
Parent terms: is a asphyxiating thoracic dystrophy; is a autosomal recessive disease
